Organism: Drosophila melanogaster
Source: FlyBase metabolic pathways

Members (7):
betaGlu CG18278 Hgsnat Ids Idua Naglu Sgsh

Pathway: Heparan sulfate proteoglycan catabolism (GAHSC)
Identifier: FBgg0002064
Parent terms: subgroup of Glycoconjugate metabolism (GLYCJM)
